Organism: Rattus norvegicus
Source: miEAA, GO Annotations indirect mature

microRNAs (6):
rno-miR-138-5p, rno-miR-140-5p, rno-miR-200a-3p, rno-miR-34a-5p, rno-miR-93-5p, rno-miR-9a-5p

microRNA set: NAD-dependent protein deacetylase activity (GO:0034979)
